Organism: Canis lupus familiaris
Source: Gene Ontology annotations
Aspect: biological process
Evidence codes: IEA electronic annotation

Genes annotated directly (3):
- SLC22A13 (solute carrier family 22 member 13): involved in, IEA
- INS (insulin): involved in, IEA
- NCOR1 (nuclear receptor corepressor 1): involved in, IEA

Further genes annotated to more specific terms (16):
ACACB, ANGPTL4, APPL2, BRCA1, DCAF5, ERLIN1, ERLIN2, ETFBKMT, KIF12, PIBF1, PLIN5, SIRT4, SOX9, TRIB3, UBR4, WDTC1

GO term: negative regulation of fatty acid metabolic process
Any process that stops, prevents, or reduces the frequency, rate or extent of the chemical reactions and pathways involving fatty acids.
Identifier: GO:0045922
Synonyms: down regulation of fatty acid metabolic process; down-regulation of fatty acid metabolic process; downregulation of fatty acid metabolic process; negative regulation of fatty acid metabolism
Parent terms: is a regulation of fatty acid metabolic process; is a negative regulation of lipid metabolic process; is a negative regulation of small molecule metabolic process
Regulates: negatively regulates fatty acid metabolic process
Child terms with annotated genes: negative regulation of fatty acid biosynthetic process (10); negative regulation of fatty acid oxidation (6)
